positive regulation of mast cell activation involved in immune response
Homo sapiens, Harmonizome dataset GO Biological Process Annotations

Any process that activates or increases the frequency, rate, or extent of mast cell activation as part of an immune response. (Gene Ontology, GO_0033008)

Link: http://amigo.geneontology.org/amigo/term/GO:0033008
Set type: biological process
Association: gene-biological process associations from curated gene annotations
Measurement: association by literature curation

Genes (13):
ADORA2B, ADORA3, CRHR1, FCER1A, FCER1G, FGR, GAB2, IL13, MS4A2, SNX4, SYK, VAMP7, VAMP8
